GO term: regulation of protein localization to nucleolus
Species: Mus musculus
Database: Gene Ontology annotations
Description: Any process that modulates the frequency, rate or extent of protein localization to nucleolus.
Identifier: GO:1904749
Synonyms: regulation of protein localisation in nucleolus; regulation of protein localisation to nucleolus; regulation of protein localization in nucleolus
Parent terms: is a regulation of protein localization to nucleus
Regulates: regulates protein localization to nucleolus
Child terms with annotated genes: negative regulation of protein localization to nucleolus (3); positive regulation of protein localization to nucleolus (7)
Aspect: biological process
Evidence codes: IEA electronic annotation; ISO sequence orthology; ISS sequence or structural similarity

Genes annotated directly (2):
- Glul (glutamate-ammonia ligase): involved in, ISO
- Nvl (nuclear VCP-like): involved in, ISS; IEA; ISO

Further genes annotated to more specific terms (10):
- Cops9 (COP9 signalosome subunit 9)
- Cdkn2a (cyclin dependent kinase inhibitor 2A)
- Pinx1 (PIN2/TERF1 interacting, telomerase inhibitor 1)
- Npm1 (nucleophosmin 1)
- Tert (telomerase reverse transcriptase)
- Nmd3 (NMD3 ribosome export adaptor)
- Sigmar1 (sigma non-opioid intracellular receptor 1)
- Polr1a (polymerase (RNA) I polypeptide A)
- Cacnb4 (calcium channel, voltage-dependent, beta 4 subunit)
- Mcrs1 (microspherule protein 1)
